Organism: Homo sapiens
Source: Harmonizome dataset GAD Gene-Disease Associations
Set type: disease
Association: gene-disease associations curated from genetic association studies
Measurement: genetic association by data aggregation from genome-wide association and other genetic association studies

Genes (12):
ABCB1 ADH1B ADH1C ALDH2 CD14 CFTR CYP2E1 HSPA1B LPL NQO2 SPINK1 TNF

Gene list: pancreatitis, alcoholic
